# Hypercholesterolemia, Familial

Organism: Homo sapiens
Source: Harmonizome dataset DisGeNET Gene-Disease Associations
Set type: disease
Association: gene-disease associations curated from genetic association studies
Measurement: genetic association by data aggregation from genome-wide association and other genetic association studies

Genes (192):
ABCA1, ABCB1, ABCD2, ABCG2, ABCG5, ABCG8, ABO, ACCS, ACE, ACSS2, ADIPOQ, ADPRH, ADRB3, AGO2, AGT, AICDA, ALOX5, ALOX5AP, ANGPTL3, ANXA5, APOA1, APOA2, APOA4, APOA5, APOB,
APOC2, APOC3, APOE, APOH, APOL1, C4BPA, C4BPB, CACNA1A, CAD, CARM1, CCN6, CCR4, CD163, CD28, CDC37, CELSR2, CETP, CFH, CH25H, CHDH, COG2, COL9A1, COL9A2, COL9A3, COMP,
COX7B, CRABP2, CRP, CUX1, CXCL3, CXCL8, CXCR1, CYP7A1, EDN1, EGF, EGFR, EPHX2, ESR1, EXT1, EXT2, F3, FARSA, FGB, FGF23, FTH1, GCLC, GH1, GHR, GK, GLB1,
GPT, GPX4, GSS, HCLS1, HMGA2, HMGCR, HPD, HSPG2, ICAM1, ICAM3, IL10, IL18, IL1B, IL2RB, IL4R, IL6, INSIG2, ITGB2, KANK2, KDR, KHSRP, KIDINS220, KMT2A, LCAT, LDLR,
LDLRAP1, LIPA, LIPC, LIPG, LPA, LPL, LRP1, LRP5, MMP1, MMP2, MMP3, MMP9, MPO, MTHFR, MVP, MYBPC3, MYLIP, NHS, NOS3, NPPA, NR3C1, OCA2, OLR1, PCSK9, PDE4A,
PDE5A, PEA15, PHACTR1, PLA2G15, PLA2G7, PLAAT1, PNPLA5, PON1, PON2, POR, PRKCSH, PSIP1, PTPRC, RAVER1, REN, ROS1, RUNX1, S100A12, SACS, SCN8A, SCNN1A, SDC2, SELE, SEMA6A, SERPINE1,
SIGLEC7, SLC22A3, SLC2A1, SLCO1B1, SMARCA4, SORL1, SP1, SREBF2, STAP1, STAT1, STMN1, TBC1D9, TCF3, TGFB1, THBD, TIMP1, TLR4, TNF, TNFRSF10A, TNFRSF10C, TNFRSF10D, TNFRSF11B, TNFRSF13C, TNFRSF1B, TNFSF10,
TNFSF13B, TNFSF4, TNNT1, TRIB1, TXN, TYK2, TYRP1, USF1, USF2, VLDLR, VSX1, ZNF317, ZNF561, ZNF562, ZNF563, ZNF823, ZNF846

Link: https://www.disgenet.org/browser/0/1/0/C0020445
